# Chromosome Aberrations

Organism: Homo sapiens
Source: Rat Genome Database disease ontology annotations
Further genes annotated only to more specific terms: 308
Evidence codes: EXP inferred from experiment; IAGP association of genotype and phenotype

Abnormal number or structure of chromosomes. Chromosome aberrations may result in CHROMOSOME DISORDERS.

Genes annotated directly (17):
- OGG1 (8-oxoguanine DNA glycosylase): EXP from CTD PMID:24036326
- ERCC2 (ERCC excision repair 2, TFIIH core complex helicase subunit): susceptibility, IAGP PMID:17050553
- MYCN (MYCN proto-oncogene, bHLH transcription factor): EXP from CTD PMID:25174395
- GSTM1 (glutathione S-transferase mu 1): EXP from CTD PMID:23159492
- EPAS1 (endothelial PAS domain protein 1): EXP from CTD PMID:23333640
- SULT1A2 (sulfotransferase family 1A member 2): EXP from CTD PMID:16537716
- UBE2C (ubiquitin conjugating enzyme E2 C): EXP from CTD PMID:27129209
- GSTT1 (glutathione S-transferase theta 1): EXP from CTD PMID:16537716
- NAT1 (N-acetyltransferase 1): EXP from CTD PMID:16537716
- KMT2A (lysine methyltransferase 2A): EXP from CTD PMID:24736461
- POT1 (protection of telomeres 1): EXP from CTD PMID:23502782
- GSTP1 (glutathione S-transferase pi 1): EXP from CTD PMID:16537716
- XPC (XPC complex subunit, DNA damage recognition and repair factor): EXP from CTD PMID:20106949
- CDK6 (cyclin dependent kinase 6): EXP from CTD PMID:24736461
- XRCC4 (X-ray repair cross complementing 4): EXP from CTD PMID:20726224
- SULT1A1 (sulfotransferase family 1A member 1): EXP from CTD PMID:16537716
- ERCC1 (ERCC excision repair 1, endonuclease non-catalytic subunit): EXP from CTD PMID:24036326

Identifier: DOID:9004814
Synonyms: Autosome Abnormalities; Autosome Abnormality; Chromosomal Aberration; Chromosomal Aberrations; Chromosomal Abnormalities; Chromosomal Abnormality
Parent terms: is a Pathologic Processes
Child terms with annotated genes: chromosomal duplication syndrome (102); immunodeficiency-centromeric instability-facial anomalies syndrome (5); Chromosomal Instability (8); Chromosome Breakage (20); Polyploidy (4); Micronuclei, Chromosome-Defective (28); Premature Chromatid Separation Trait (1); Genetic Translocation (3); Aneuploidy (222)
